Respiratory insufficiency due to muscle weakness
Homo sapiens, Enrichr library DisGeNET

Set type: genes associated with a disease
Resource: https://www.disgenet.org

Genes (55):
- ACTA1 (actin alpha 1, skeletal muscle)
- ASAH1 (N-acylsphingosine amidohydrolase 1)
- CCDC174 (coiled-coil domain containing 174)
- CHAT (choline O-acetyltransferase)
- CHMP2B (charged multivesicular body protein 2B)
- CHRNA1 (cholinergic receptor nicotinic alpha 1 subunit)
- CHRNE (cholinergic receptor nicotinic epsilon subunit)
- CNTN1 (contactin 1)
- COA5 (cytochrome c oxidase assembly factor 5)
- COA7 (cytochrome c oxidase assembly factor 7)
- COA8 (cytochrome c oxidase assembly factor 8)
- COL6A1 (collagen type VI alpha 1 chain)
- COL6A2 (collagen type VI alpha 2 chain)
- COL6A3 (collagen type VI alpha 3 chain)
- COLQ (collagen like tail subunit of asymmetric acetylcholinesterase)
- COX10 (cytochrome c oxidase assembly factor heme A:farnesyltransferase COX10)
- COX14 (cytochrome c oxidase assembly factor COX14)
- COX20 (cytochrome c oxidase assembly factor COX20)
- COX6B1 (cytochrome c oxidase subunit 6B1)
- CRYAB (crystallin alpha B)
- DES (desmin)
- DOK7 (docking protein 7)
- ERBB4 (erb-b2 receptor tyrosine kinase 4)
- FASTKD2 (FASTK mitochondrial RNA regulator 2)
- FHL1 (four and a half LIM domains 1)
- GAA (alpha glucosidase)
- GFPT1 (glutamine--fructose-6-phosphate transaminase 1)
- LAMA2 (laminin subunit alpha 2)
- LMNA (lamin A/C)
- LMOD3 (leiomodin 3)
- MATR3 (matrin 3)
- MT-TN (mitochondrially encoded tRNA asparagine)
- MT-TS1 (mitochondrially encoded tRNA serine 1 (UCN))
- MYH7 (myosin heavy chain 7)
- NEB (nebulin)
- ORAI1 (ORAI calcium release-activated calcium modulator 1)
- PET100 (PET100 cytochrome c oxidase chaperone)
- PLEKHG5 (pleckstrin homology and RhoGEF domain containing G5)
- POLG (DNA polymerase gamma, catalytic subunit)
- POMK (protein O-mannose kinase)
- RYR1 (ryanodine receptor 1)
- SCO1 (synthesis of cytochrome C oxidase 1)
- SELENON (selenoprotein N)
- SLC25A4 (solute carrier family 25 member 4)
- SPG11 (SPG11 vesicle trafficking associated, spatacsin)
- SUCLA2 (succinate-CoA ligase ADP-forming subunit beta)
- TACO1 (translational activator of cytochrome c oxidase I)
- TARDBP (TAR DNA binding protein)
- TK2 (thymidine kinase 2)
- TPI1 (triosephosphate isomerase 1)
- TPM2 (tropomyosin 2)
- TPM3 (tropomyosin 3)
- TRIP4 (thyroid hormone receptor interactor 4)
- UBA1 (ubiquitin like modifier activating enzyme 1)
- YARS2 (tyrosyl-tRNA synthetase 2)
